Zinc fingers MYND-type (ZMYND)
Homo sapiens, HGNC gene groups

In molecular biology the MYND-type zinc finger domain is a conserved protein domain. The MYND domain (myeloid, Nervy, and DEAF-1) is present in a large group of proteins that includes RP-8 (PDCD2), Nervy, and predicted proteins from Drosophila, mammals, Caenorhabditis elegans, yeast, and plants. The MYND domain consists of a cluster of cysteine and histidine residues, arranged with an invariant spacing to form a potential zinc-binding motif. Mutating conserved cysteine residues in the DEAF-1 MYND domain does not abolish DNA binding, which suggests that the MYND domain might be involved in protein-protein interactions.

Identifier: HGNC group 87
Parent terms: subgroup of Zinc fingers

Members (22):
SMYD2, ZMYND10, SMYD1, ANKMY2, SMYD5, ZMYND12, TDRD1, EGLN1, PDCD2, DEAF1, MSS51, RUNX1T1, CBFA2T2, SMYD3, USP19, ZMYND8, CBFA2T3, SMYD4, ZMYND11, ZMYND19, ZMYND15, ANKMY1
